Organism: Caenorhabditis elegans
Source: WormEnrichr library GO Biological Process GeneRIF Predicted zscore
Set type: genes predicted for the term from their co-expression with genes already linked to it

Genes (200):
acs-17, acy-3, aex-3, ajm-1, akap-1, alg-1, apl-1, asd-2, atgp-1, bam-2, bar-1, blmp-1, C11E4.6, C14A4.12, C34F6.10, camt-1, catp-1, ccch-1, ceh-18, clh-1, cpna-1, csnk-1, deb-1, dep-1, dlk-1,
dmd-6, dnbp-1, dnj-20, dyc-1, dys-1, egal-1, egl-13, egl-15, egl-19, egl-30, egl-44, egl-8, elt-3, ephx-1, exc-5, exc-7, F07C6.4, F10G8.8, F14B8.5, F26F12.3, F28C1.3, F42C5.9, F43B10.1, F46G10.2, F49E2.2,
F49E2.5, F53A10.2, F54D1.6, F57A8.1, fdgt-1, feh-1, fkh-9, fln-2, fos-1, frm-2, frm-3, frm-7, gei-1, gfrl-1, gid-2, gpb-1, gsa-1, hda-4, hif-1, hlb-1, hlh-30, ifbp-1, iff-2, ifo-1, ifp-1,
inx-1, inx-13, inx-5, ipp-5, itx-1, jph-1, K09F5.6, kcc-2, ketn-1, kgb-1, kin-2, kin-29, kin-36, kola-1, lec-3, let-756, lfe-2, lim-9, lin-14, lin-17, lin-18, lin-59, M04C3.1, mab-31, mca-2,
mef-2, miz-1, mlk-1, mrp-1, myo-2, ncr-1, ncx-2, nhr-1, nhr-14, nhr-3, nhr-31, nhr-45, nhr-97, nhx-4, nkb-3, nlg-1, nrfl-1, oac-46, pac-1, par-1, pat-12, pat-2, pef-1, pes-4, pes-7,
pitp-1, pkc-1, plc-1, plc-3, pqn-18, pqn-89, pry-1, ptp-1, ras-1, rfip-1, rga-5, rig-3, rsbp-1, saeg-1, scpl-1, sem-4, shn-1, slo-1, sma-9, smp-1, snf-11, soc-2, sorb-1, spv-1, srr-4,
sup-37, svh-2, syx-2, T01E8.1, T13H5.1, T19C3.4, T21B6.3, T23F2.2, T28D6.4, tag-278, tag-343, tax-6, tmc-2, tmem-184, tmem-24, tpa-1, tps-1, trak-1, tub-2, twk-18, twk-8, uig-1, unc-103, unc-13, unc-15,
unc-16, unc-36, unc-43, unc-44, unc-49, unc-53, unc-68, unc-70, unc-73, unc-82, unc-83, unc-96, vhp-1, W05F2.4, W06H8.6, wdr-62, Y102A11A.2, Y43E12A.2, Y44A6D.3, Y54G2A.11, yap-1, ZC190.4, ZC455.1, zfh-2, zfp-1

Set: positive regulation of MAP kinase activity (GO:0043406)
